positive regulation of monocyte differentiation
Rattus norvegicus, Gene Ontology annotations

Any process that activates or increases the frequency, rate or extent of monocyte differentiation.

Identifier: GO:0045657
Synonyms: up regulation of monocyte differentiation; up-regulation of monocyte differentiation; upregulation of monocyte differentiation
Parent terms: is a positive regulation of myeloid leukocyte differentiation; is a regulation of monocyte differentiation
Regulates: positively regulates monocyte differentiation
Aspect: biological process
Evidence codes: IBA biological aspect of ancestor; IDA direct assay; IEA electronic annotation; ISO sequence orthology; ISS sequence or structural similarity

Genes annotated directly (7):
- Cd4 (Cd4 molecule): involved in, IEA; ISO
- Csf1 (colony stimulating factor 1): acts upstream of or within, ISO
- Ctnnbip1 (catenin, beta-interacting protein 1): involved in, IEA; ISO
- Fes (FES proto-oncogene, tyrosine kinase): involved in, IEA; ISO
- Il34 (interleukin 34): involved in, IBA; ISO
- Jun (Jun proto-oncogene, AP-1 transcription factor subunit): involved in, IDA PMID:7947389
- Zfp36l1 (zinc finger protein 36, C3H type-like 1): involved in, ISS; ISO

Genes annotated directly: involved in, ISO (4):
- RT1-Db1 (RT1 class II, locus Db1)
- Acin1 (apoptotic chromatin condensation inducer 1)
- Dcstamp (dendrocyte expressed seven transmembrane protein)
- Cd74 (CD74 molecule)
